Organism: Homo sapiens
Source: ChEA3 tissue library, liver
Content: genes co-expressed with the factor in samples of this tissue

Co-expressed genes (300):
TMCC2, RUNDC3A, TSPO2, HMBS, SHISA7, MYT1, AHSP, NT5DC4, TRIM10, PHOSPHO1, BPGM, HBM, HBZ, NATD1, BTNL10P, IL40, PIGQ, TSPAN32, GKN2, CTC-756D1.1, SLC25A39, KRT1, HEMGN, YPEL4, SLC22A16,
RHCE, HBA1, HBA2, HBB, OSBP2, E2F2, FHDC1, EPB42, EPOR, DCAF12, REXO1L4P, SLC38A5, DUSP21, XPO7, HBZP1, RBM38, AC104389.1, Z84721.4, MYL4, RIPOR3, ABCC13, DMTN, UBE2O, PRDX2, EIF5AP2,
CLK3, TFDP1, OR10X1, ANKRD9, FAM117A, PPOX, MXD3, LYL1, UROD, ANKLE1, NARF, ALAS2, ACHE, STK11, RPP40P2, KLF1, NF1P10, ACSL6, TCEAL5, BLVRB, SLC4A1, FKBP8, PPME1, HTRA2, ST6GALNAC4,
ATOSB, GYPE, ATG4D, DHRS13, MIGA2, FAM178B, CR1L, C21orf58, SLC22A4, IFIT1B, C9orf40, TBC1D22B, ODAD4, FECH, SLC6A9, HMGB2, GYPA, NF1P8, SLC14A1, TRAK2, ABCB6, MARCHF8, RPIA, VCF1, PIM1,
GYPC, TANGO2, TREML2, MFSD2B, FOXO4, RAD23A, KEL, RAB3IL1, ICAM4, SPMAP2L, CTD-2008P7.7, ABCB10, RP11-285A15.1, OR51A1P, GYPB, HBQ1, RNF10, RCCD1, NPRL3, CDCA8, NUF2, GATA1, H2AX, TROAP, MED25,
KIFC1, CDCA4, CFAP119, ERMAP, DNAJC9, AP2A1, AC083760.1, ABCA7, E2F8, ATP1B2, TSPAN17, SMIM1, CDKN2D, MYBL2, UBAC1, NUSAP1, TAL1, RP11-379K17.5, KMT5A, EIF4HP2, C11orf21, RNF123, RUMY2, TENT5C, ADD2,
ESPL1, GTSE1, MED28P5, NFE2, HJURP, KIF22, HBG2, RP11-512G4.1, CCNE1, RP11-712C7.2, ATG9A, TOMM22P1, KIF18B, RUMY4, MPTX1, EHBP1L1, IBA57, USP9YP34, NCAPG, ANP32B, LIG1, TACC3, SNCA, PKMYT1, RAD54L,
CPOX, RP11-12A20.7, AC092642.1, SLC6A8, OR52J3, CCNB2, SHCBP1, CHTF18, BMP15, OR4K15, CKAP2L, PLK1, MINPP1, RP11-486O13.3, KIF2C, EIF2AK1, ASH2L, TOP1, R3HDM4, RRM2, SPECC1, GLRX5, H1-0, DLGAP5, KIF4A,
DCLRE1B, RNF40, CHST2, DNAJC6, CDKN2C, TYMS, E2F4, KIF15, ARHGAP33, MAG, PRC1, NCAPH, CDT1, PITHD1, RHD, BSG, ARHGAP19, CDC25A, TSC22D4, MAP2K3, RNASEH2CP1, RECQL4, GDPD5, CCNF, TSPAN5,
PCNA, RFESD, TCP11L2, CIP2A, MARK3, PIP5K1B, HERC2P2, SRY, FBXO7, SAMD1, CDCA3, QSOX2, CYP19A1, NEK2P4, RP5-1022E24.6, RAD51, TRIM58, OR2M4, MIMS2, ZNF273, UBE2S, RUMY1, HMMR, BIRC5, DPF3,
BTRC, CDC20, MARCHF3, CTC-523E23.9, NSD2, PNPLA6, TK1, PPT2, SLC36A1, AURKA, HK1, PIF1, SELENBP1, DYRK3, ZWINT, CDC27, POLD1, UROS, GMPR, AC243687.1, AC105399.2, MT1H, SPTB, COX7BP1, PARPBP,
DCAF15, TRAIP, TPX2, ST3GAL2, OR2W3, CENPA, UBTF, INCENP, TERF2IP, NDC80, HECTD4, KCNN4, GTPBP1, RP5-947P14.2, PTTG1, KMT5C, CDCA5, CTBP2, TUBG1, CCNA2, YBX3, RACGAP1, MTCYBP2, ORC1, KNSTRN

Transcription factor: FOXD4L1 (forkhead box D4 like 1)
